Organism: Homo sapiens
Source: Harmonizome dataset GeneRIF Biological Term Annotations
Set type: biological term
Association: gene-biological term associations from literature-supported statements describing functions of genes
Measurement: association by literature curation

Genes (502):
GOLPH3, CD24, PRKAR1A, HSPD1, RPS6KA1, IGSF11, TSN, AFP, ERCC3, MAP2K1, PIK3CA, NEU1, JAK2, DDR1, PAK1, HSPA5, CXADR, HMOX1, FURIN, BCL2L10, VEGFC, CSF2, NOX3, SOD1, SLC39A6,
FOXM1, ANXA2, ABCA1, FN1, NR1I2, TBPL1, BBC3, CLDN3, NFIB, BSG, MTDH, AKR1C2, PARP1, MIR195, ANAPC11, MT2A, ERAS, E2F3, MTA1, LACRT, HDAC1, HIPK2, E2F1, SOX11, ETS1,
CASP3, FGF2, BMPR1A, SF3B1, SYT8, HIF3A, FLOT1, CXCL8, MAP3K14, APOA1, ST14, STAT3, HAMP, SPAG9, HSPB1, ARRB1, RGS16, MAZ, SKIL, BRAF, SP1, KCNMA1, EGLN3, PPARA, EDN1,
NGFR, GFI1B, ARHGAP1, TRPV2, BCL2L1, IRF1, LEPR, CAPN2, TLR3, PTPN13, CREBBP, INSR, PAG1, S100A8, FUT2, CDH17, ARNT, ELAVL1, NFKB1, WNT5A, ICAM1, LIG1, DLL4, LIN28B, NEDD4L,
NFIC, DEFA1, PPP1R14A, SMAD3, MECOM, SMAD2, DNAJB4, IFIH1, TNF, BCL3, AGGF1, ANP32B, LRIG3, RAB7A, UCA1, THBS1, GFPT1, MMP9, HUWE1, PLK1, CTTN, ABCB1, IGHG1, VKORC1, BDKRB1,
EEF1A1, IGF1R, NOX4, MAPK14, CAPN1, DDIT4, BMI1, NOTCH3, MAPK1, MMP1, IL11, ALCAM, MYC, MAP3K3, AGO2, SLC6A3, HNRNPD, LAMP3, PLD2, CCL2, PPP1R13L, DCLRE1B, AHR, VEGFA, FGF19,
CDKN1B, IDH2, STX4, PLAU, CDK1, CXCL10, LRIG1, PTX3, SRC, ECE1, MIR122, TRPC4, ATP6V0C, PPP1R10, CES1, ZBTB7A, GATA1, PRKDC, CDKN1A, VPS4B, SOCS1, SOCS3, APP, IL17A, CD44,
TRPM7, EIF4G1, IKBKB, YBX3, IQGAP1, DHX9, FIRRM, CTNNA1, CLCN3, E2F4, HS3ST3B1, CXCL16, TNFRSF6B, ROBO4, BCL2, BCL2L2, HK2, WRN, DICER1, PPP1CB, PHB1, JAG1, ERBB2, SLC5A1, EGR1,
FAM110B, UBE2D3, WNT3, GHR, STX3, TLR2, HNF1A, ITGAM, FCER2, TBC1D7, LILRB3, RTN4, HAP1, KIF11, PSEN1, CLIC1, BIRC5, PTGES, HIF1A, SFRP5, STAT1, NOS3, DPYSL3, ILK, TIMD4,
PTK2, BAX, NF2, HMGB1, SPP1, CYP11B2, HOXA9, BIRC6, NPHS1, STAT6, HSPA1A, NR5A2, PDGFRB, SFRP4, CHRNB2, HTT, CD22, SET, SP3, CSNK2A1, AQP1, HDAC6, ISG15, F3, CEBPA,
GATA2, TFAP2A, MTOR, AKAP9, MYCN, NR3C1, SSX1, TPT1, SFRP1, CCNE2, TNS1, ABL1, PIGB, JUP, MSH2, ARG2, CIAPIN1, SRSF3, CDC25B, BRCA1, TRPC3, TRAF6, MRE11, NOTCH1, TP53,
RPS6KB1, ALOX5, GADD45A, NR5A1, CYP24A1, AKT3, PARPBP, SAT1, NOD1, KCNH2, RAD17, NF1, TP63, IVL, PAK2, SKP2, RCOR1, FZD9, XAF1, SPHK1, HPSE, DNMT1, KRAS, FASN, ZEB1,
CAND1, EGFR, RELA, PDGFRA, PIEZO1, EZH2, POLH, BCL2A1, TYR, TGFB1, ST6GAL1, GPNMB, PIK3CB, NOD2, WNT3A, FOXQ1, LGALS3, PRKRA, EXOC3, RRM2, RPL39, VPS35, KRT10, SORBS3, MST1R,
CCNE1, CHEK1, SGO1, RB1, ITGA5, MGAT5, EIF2AK2, CDH2, INS, PLAC8, WNT1, CCL26, PRSS8, CDK12, NUCLEOLIN, TRPV6, CXCL2, CXCR4, TSNAX, SMAD4, KCNK3, TRPC1, MUC5AC, MKNK1, CD274,
PDE5A, BOD1, CIP2A, CRP, ECHS1, PTGS2, SIRT3, FASLG, PRKCZ, NACA, SRGN, MYO5B, EPCAM, RHOA, RUNX2, SPI1, ROCK1, HDAC2, CD36, MAP3K7, TTR, PTEN, LGALS1, MED1, BIRC2,
GSN, CASP8, TGFBI, BCL2L14, HSP90AA1, CCN2, AATF, AKT1, CTSD, TNRC6A, GSK3B, SRSF7, PARK7, RPS19, ACHE, APEX1, MECP2, PKM, CHRNA4, SIRT1, NTN1, ITGB1, FAS, KRT12, YWHAQ,
TERT, LONP1, GSK3A, KLF2, NANOG, SMO, CTNNB1, IL6, LGMN, MAPK9, SS18, TSG101, CASR, NGF, HSPB2, P2RY2, RBP4, PRKCE, PAWR, AXIN1, WNT2, CD80, PCSK9, TLR4, F2RL1,
POU6F1, MAPK3, MAPKAPK2, HAX1, CTLA4, EPAS1, YAP1, ARL3, POLR1H, FTO, SCD, MAPK8, TP73, HAVCR1, VPS4A, CYP17A1, CUL4A, SIRT2, BIRC7, ALDH1A1, OTUB1, CD55, NRAS, GLI1, NFATC2,
PEA15, PLSCR1, EPS8, LIG3, PINK1, STMN1, AKT2, HOXA10, NSD3, PRKCD, VSNL1, UBE2D2, TYRO3, LILRB1, DNAJB1, ITGAV, SNAI2, BCR, C1QBP, PTHLH, CD9, MIR148A, NFKBIA, USP21, POLA1,
MSH3, PLAUR, FOXO3, AGO1, CDH1, TARBP2, FUT1, PTTG1, CLOCK, WT1, MCL1, ITGA3, VDR, CXCL1, TAOK1, AR, ADAM17, PARG, TLR5, UBD, SERPINA1, AGER, MMP2, PLD1, LGALS14,
TNFSF10, CFL1

Gene list: sirna
